# NONMMUG004048

Organism: Mus musculus
Source: miEAA, NPInter mature

microRNAs (21):
- mmu-miR-128-3p
- mmu-miR-1962
- mmu-miR-199a-5p
- mmu-miR-199b-5p
- mmu-miR-302c-3p
- mmu-miR-31-5p
- mmu-miR-34b-5p
- mmu-miR-34c-5p
- mmu-miR-449a-5p
- mmu-miR-449b
- mmu-miR-449c-5p
- mmu-miR-485-5p
- mmu-miR-488-3p
- mmu-miR-497a-5p
- mmu-miR-5624-3p
- mmu-miR-615-3p
- mmu-miR-6370
- mmu-miR-6539
- mmu-miR-6540-5p
- mmu-miR-6901-5p
- mmu-miR-7220-3p
